biotinidase deficiency
Mus musculus, Alliance of Genome Resources disease annotations

A multiple carboxylase deficiency that involves a deficiency in biotinidase as the body is not able to use biotin and results in biotin deficiency, and has material basis in homozygous or compound heterozygous mutation in the BTD gene on chromosome 3p25.

Identifier: DOID:856
Synonyms: biotinidase deficiencies; BTD deficiencies; BTD deficiency; BTD-RELATED CONDITION; deficiency of biotinidase; juvenile-onset multiple carboxylase deficiency
Parent terms: is a autosomal recessive disease; is a multiple carboxylase deficiency
Evidence codes: IEA electronic annotation; TAS traceable author statement

Associated genes (1):
- Btd (biotinidase): implicated, TAS (Btd<tm1Bwol>) PMID:21051254 | implicated via orthology, IEA based on BTD (Hsa)
